opioid abuse
Rattus norvegicus, Rat Genome Database disease ontology annotations

A substance abuse that involves the recurring use of opioid drugs despite negative consequences.

Identifier: DOID:11206
Synonyms: opioid use disorder; OUD
Parent terms: is a substance abuse
Evidence codes: IDA direct assay; IEP expression pattern; IMP mutant phenotype; ISO sequence orthology

Genes annotated directly (28):
- Ankk1 (ankyrin repeat and kinase domain containing 1): susceptibility, ISO PMID:26138154
- Avp (arginine vasopressin): susceptibility, ISO PMID:24766650
- Creb1 (cAMP responsive element binding protein 1): IEP PMID:30632799 | treatment, ISO PMID:31081159
- Crhbp (corticotropin releasing hormone binding protein): susceptibility, ISO PMID:24766650
- Dlg4 (discs large MAGUK scaffold protein 4): treatment, ISO PMID:31081159
- Drd4 (dopamine receptor D4): ISO PMID:11054768
- Fosb (FosB proto-oncogene, AP-1 transcription factor subunit): IEP PMID:30632799
- Galr1 (galanin receptor 1): susceptibility, ISO PMID:24766650
- Grin1 (glutamate ionotropic receptor NMDA type subunit 1): ISO PMID:29766293
- Grin2a (glutamate ionotropic receptor NMDA type subunit 2A): ISO PMID:29766293
- Grin2b (glutamate ionotropic receptor NMDA type subunit 2B): ISO PMID:29766293
- Htr2a (5-hydroxytryptamine receptor 2A): ISO PMID:30059705
- Ncam1 (neural cell adhesion molecule 1): IMP PMID:24399412
- Npy2r (neuropeptide Y receptor Y2): IMP PMID:37572954
- Nr3c1 (nuclear receptor subfamily 3, group C, member 1): treatment, IMP PMID:9636221
- Nr3c2 (nuclear receptor subfamily 3, group C, member 2): susceptibility, ISO PMID:24766650
- Oprd1 (opioid receptor, delta 1): ISO PMID:30059705 | susceptibility, ISO PMID:37660978 | treatment, ISO PMID:24126707; ISO PMID:37146669
- Oprk1 (opioid receptor, kappa 1): ISO PMID:31710992 | severity, ISO PMID:37146669
- Oprl1 (opioid related nociceptin receptor 1): ISO PMID:30059705
- Oprm1 (opioid receptor, mu 1): susceptibility, ISO PMID:37660978 | treatment, ISO PMID:37146669
- Pdyn (prodynorphin): IEP PMID:24305833; ISO PMID:31710992
- Pnoc (prepronociceptin): IEP PMID:31932450
- Pomc (proopiomelanocortin): ISO PMID:30059705
- Rgs10 (regulator of G-protein signaling 10): IEP PMID:22056472
- Rgs2 (regulator of G-protein signaling 2): IEP PMID:19664213
- Rgs4 (regulator of G-protein signaling 4): IEP PMID:22056472
- Slc1a2 (solute carrier family 1 member 2): treatment, IDA PMID:36470419
- Slc7a11 (solute carrier family 7 member 11): treatment, IDA PMID:36470419; IEP PMID:29604365
